Organism: Homo sapiens
Source: Enrichr library BioPlex 2017
Set type: proteins that physically interact with the named protein or belong to its complex
Resource: http://bioplex.hms.harvard.edu/

Genes (15):
- BIN2 (bridging integrator 2)
- CAV3 (caveolin 3)
- CETN1 (centrin 1)
- EIF4A1 (eukaryotic translation initiation factor 4A1)
- GOPC (golgi associated PDZ and coiled-coil motif containing)
- KIF1A (kinesin family member 1A)
- KIFBP (kinesin family binding protein)
- PDF (peptide deformylase, mitochondrial)
- PLOD1 (procollagen-lysine,2-oxoglutarate 5-dioxygenase 1)
- PPP4R1 (protein phosphatase 4 regulatory subunit 1)
- PSMC3 (proteasome 26S subunit, ATPase 3)
- TRAK2 (trafficking kinesin protein 2)
- TULP2 (TUB like protein 2)
- VIPAS39 (VPS33B interacting protein, apical-basolateral polarity regulator, spe-39 homolog)
- VPS33B (VPS33B late endosome and lysosome associated)

Gene list: KIF1B
